GO term: vacuolar membrane
Species: Mus musculus
Database: Gene Ontology annotations
Description: The lipid bilayer surrounding the vacuole and separating its contents from the cytoplasm of the cell.
Identifier: GO:0005774
Parent terms: is a bounding membrane of organelle; part of vacuole
Child terms with annotated genes: autophagosome membrane (56); vacuolar proton-transporting V-type ATPase complex (29); PAS complex (3); Ragulator complex (6); lytic vacuole membrane (354); vacuolar HOPS complex (2)
Aspect: cellular component
Further genes annotated only to more specific terms: 391
Evidence codes: IBA biological aspect of ancestor; IDA direct assay; IEA electronic annotation; ISA sequence alignment; ISO sequence orthology; ISS sequence or structural similarity

Genes annotated directly (9):
- Vps4a (vacuolar protein sorting 4A): located in, IEA; ISO
- Mtmr2 (myotubularin related protein 2): located in, IDA PMID:16399794
- Slc3a1 (solute carrier family 3, member 1): located in, ISO; IEA
- Thbd (thrombomodulin): located in, ISO
- Sbf2 (SET binding factor 2): located in, IDA PMID:16399794
- Vmp1 (vacuole membrane protein 1): located in, ISS; IEA; ISO
- Irgm2 (immunity-related GTPase family M member 2): is active in, IDA PMID:34078740
- Ywhab (tyrosine 3-monooxygenase/tryptophan 5-monooxygenase activation protein, beta polypeptide): located in, ISO
- Vac14 (Vac14 homolog (S. cerevisiae)): located in, ISA PMID:11889142

Genes annotated directly: is active in, IBA (10):
Wdr59, Slc36a3, Wdr24, Slc36a1, Nprl2, Slc36a2, Abcb6, Vamp9, Slc36a4, Vps41

Genes annotated directly: located in, IEA (6):
Lamtor2, Rab2a, Rab2b, Slc12a9, Slc22a17, Tmem138
